Organism: Caenorhabditis elegans
Source: Gene Ontology annotations
Aspect: biological process
Evidence codes: IMP mutant phenotype

Genes annotated directly (1):
- upp-1 (Uridine and thymidine phosphorylase): involved in, IMP PMID:19645718

Further genes annotated to more specific terms (2):
dpyd-1, upb-1

GO term: uracil metabolic process
The chemical reactions and pathways involving uracil, 2,4-dioxopyrimidine, one of the pyrimidine bases occurring in RNA, but not in DNA.
Identifier: GO:0019860
Synonyms: uracil metabolism
Parent terms: is a pyrimidine nucleobase metabolic process
Child terms with annotated genes: uracil catabolic process (3)
